microRNA set: Ear Inner
Species: Homo sapiens
Database: miEAA, miRWalk Organs mature

microRNAs (1):
- hsa-miR-96-5p
